Organism: Homo sapiens
Source: miEAA, miRTarBase mature

microRNAs (2):
hsa-miR-26b-5p, hsa-miR-335-5p

microRNA set: KCNH4
